microRNA set: CTB-96E2.3
Species: Homo sapiens
Database: miEAA, NPInter mature

microRNAs (1):
- hsa-miR-106a-3p
